Myelitis, Transverse
Homo sapiens, DisGeNET, all sources

UMLS: C0026976
Class: Disease or Syndrome

Score 0.1 to 0.3 (1):
AQP4

Score below 0.1, mostly text-mined (7):
MOG, CSF2, LAMC2, CD27, MT-ND4, MT-ND6, RASL12
